HP_ABNORMALITY_OF_DENTAL_COLOR
Homo sapiens, MSigDB 2026.2.Hs, Human Phenotype Ontology

Abnormality of dental color. A developmental defect of tooth color. [https://orcid.org/0000-0002-9338-3017]

Exact source: HP:0011073

Members (31):
ALMS1, AMBN, CNNM4, COL17A1, DLX3, DSPP, ENAM, FAM20A, FEM1B, GALNS, GATA1, GLB1, HMBS, HRAS, ITGB4, ITGB6, KCNJ2, KCNJ5, KLK4, KRAS, KRT14, MMP20, NRAS, PTBP1, RELT,
ROGDI, SATB1, SLC13A5, SLC24A4, UROD, UROS
